Organism: Homo sapiens
Source: MSigDB 2026.2.Hs, Human Phenotype Ontology

Members (121):
AARS1 AARS2 ABCB6 ADRA2B AFG3L2 ALS2 ANO3 ATP13A2 ATP7B CACNA1G CAMTA1 CARS2 CDC42BPB CEP104 CIZ1 CLN5 CNTN2 COL6A3 COX18 CTNND2 DDC DNMT1 DRD3 EIF2AK2 ERLIN1
ERLIN2 FGF14 FUS GBA2 GCK GJB1 GJC2 GNE GRIA3 GTPBP1 GTPBP2 HIBCH HSPD1 IFRD1 ITPA ITPR1 KARS1 KCNN2 KIF1C LAMA1 LMNB1 LRRC7 MARCHF6 MARS1 MFN2
MORC2 MPZ MYBPC1 NEFL NGF NKX6-2 NOP56 NOTCH2NLC NPTX1 PDGFB PDK3 PEX16 PEX6 PGAP1 PHIP PI4KA PIGA PIK3R5 PLA2G6 PLP1 PMP2 PMP22 POLG POLR1A PPP2R2B
RAB32 RAB3A RAB3GAP2 RAPGEF2 RNU12 SAMD12 SCP2 SETX SH3TC2 SIGMAR1 SKOR2 SLC12A6 SLC6A17 SMN1 SMN2 SORD SPG11 SPTBN1 SPTLC1 SPTLC2 STUB1 SYNE1 TAF1 TARDBP TBC1D24
TENM4 TFG TMEM63A TNRC6A TOR1A TRAPPC6B TRIM8 TRMT2B TSHR TSPOAP1 TTPA TUBB4A UBE3A UBQLN2 UCHL1 UNC13A VPS13A VRK1 YEATS2 ZFR ZFYVE26

Gene list: HP_TREMOR_BY_ANATOMICAL_SITE
Tremor by anatomical site. Tremor classified by the affected body part. [https://orcid.org/0000-0002-0736-9199]
Exact source: HP:0030188
